# Defective ALG6 causes ALG6-CDG (CDG-1c)

Organism: Homo sapiens
Source: Harmonizome dataset Reactome Pathways 2014
Set type: pathway

Genes (118):
UAP1, ST3GAL1, ALG5, ST8SIA2, RPN1, ALG1, ST8SIA5, B4GALT6, ALG14, MAN1A1, GANAB, DOLK, B4GALT4, MAN2A2, SEC31A, NEU1, EDEM2, MGAT4B, SEC24C, UGGT2, ALG8, MGAT5, NPL, B4GALT3, DDOST,
ST6GAL1, MAN1B1, NANS, SEC24D, PDIA3, B4GALT2, STT3A, NANP, MCFD2, PMM2, RPN2, SLC35A1, DPM1, MPI, MANEA, CANX, ALG12, NEU3, SLC17A5, ST3GAL4, ST3GAL3, MAN1A2, PREB, MGAT2, ST8SIA4,
GMPPA, EDEM3, SAR1B, ALG2, GNE, SEC23A, CTSA, MGAT4A, B4GALT5, GNPNAT1, ST8SIA1, ALG10B, PMM1, PGM3, MAGT1, GMPPB, ST3GAL6, MAN2A1, ST6GAL2, ALG3, GFPT1, ALG10, SRD5A3, ST8SIA6, UGGT1,
SEC13, B4GALT1, LMAN1, ST6GALNAC2, MGAT4C, FUT8, ST6GALNAC3, GFPT2, ST8SIA3, PRKCSH, ST6GALNAC1, ST6GALNAC5, ST6GALNAC4, DHDDS, MOGS, EDEM1, DPM3, ALG13, ALG9, RFT1, DOLPP1, ST3GAL5, ALG11, MVD, TUSC3,
MGAT1, ALG6, DAD1, MLEC, NEU2, DPM2, DPAGT1, CALR, SEC24B, ST3GAL2, CMAS, NEU4, MAN1C1, MPDU1, MGAT3, GLB1, ST6GALNAC6, SEC24A
